Organism: Homo sapiens
Source: DGIdb

Targets (8):
- IFNG (interferon gamma): inhibitor; ChEMBL, TTD
- PRF1 (perforin 1): FDA, PharmGKB
- RAB27A (RAB27A, member RAS oncogene family): FDA, PharmGKB
- SH2D1A (SH2 domain containing 1A): FDA, PharmGKB
- STX11 (syntaxin 11): FDA, PharmGKB
- STXBP2 (syntaxin binding protein 2): FDA, PharmGKB
- UNC13D (unc-13 homolog D): FDA, PharmGKB
- XIAP (X-linked inhibitor of apoptosis): FDA, PharmGKB

Compound: EMAPALUMAB-LZSG
